Disease: multiple epiphyseal dysplasia 3
Species: Homo sapiens
Database: Rat Genome Database disease ontology annotations
Description: A multiple epiphyseal dysplasia due to collagen 9 anomaly that has material basis in heterozygous mutation in the COL9A3 gene on chromosome 20q13.
Identifier: DOID:0070304
Synonyms: EDM3; multiple epiphyseal dysplasia 3 with or without myopathy
Parent terms: is a autosomal dominant disease; is a multiple epiphyseal dysplasia due to collagen 9 anomaly
Evidence codes: EXP inferred from experiment; IAGP association of genotype and phenotype

Genes annotated directly (1):
- COL9A3 (collagen type IX alpha 3 chain): EXP from CTD; IAGP from ClinVar; IAGP from OMIM; 9 more
